Organism: Homo sapiens
Source: Rat Genome Database disease ontology annotations
Evidence codes: EXP inferred from experiment; IAGP association of genotype and phenotype

Genes annotated directly (1):
- WNT10B (Wnt family member 10B): EXP from CTD; IAGP from ClinVar; IAGP from OMIM; 2 more

Disease: split hand-foot malformation 6
A split-hand/foot malformation that has material basis in homozygous mutation in the WNT10B gene on chromosome 12q13.
Identifier: DOID:0090026
Synonyms: Ectrodactyly, Autosomal Recessive; SHFM6
Parent terms: is a autosomal recessive disease; is a split hand-foot malformation
